Organism: Homo sapiens
Source: Rat Genome Database disease ontology annotations
Evidence codes: IAGP association of genotype and phenotype

Genes annotated directly (2):
- FECH (ferrochelatase): IAGP from ClinVar; IAGP from OMIM; IAGP from ClinVar PMID:10417624; 11 more
- ABCB6 (ATP binding cassette subfamily B member 6 (LAN blood group)): IAGP from ClinVar PMID:25741868; IAGP from ClinVar PMID:28492532

Disease: Erythropoietic Protoporphyria 1
Erythropoietic protoporphyria-1 (EPP1) is an inborn error of porphyrin metabolism caused by decreased activity of the enzyme ferrochelatase (FECH), the terminal enzyme of the heme biosynthetic pathway, which catalyzes the insertion of iron into protoporphyrin to form heme. EPP is characterized clinically by photosensitivity to visible light commencing in childhood, and biochemically by elevated red cell protoporphyrin levels. EPP1 is caused by compound heterozygous or homozygous mutation in FECH on chromosome 18q21. The disorder most often results from inheritance of a null FECH allele in trans with a low-expression FECH mutation prevalent in some populations, resembling autosomal dominant inheritance with incomplete penetrance. (OMIM)
Identifier: DOID:9004435
Synonyms: EPP1; FECH-RELATED CONDITION; FECH-RELATED DISORDERS
Parent terms: is a erythropoietic protoporphyria
